GO term: 6-phosphogluconolactonase activity
Species: Gallus gallus
Database: Gene Ontology annotations
Description: Catalysis of the reaction: 6-O-phosphono-D-glucono-1,5-lactone + H2O = 6-phospho-D-gluconate + H+.
Identifier: GO:0017057
Parent terms: is a carboxylic ester hydrolase activity
Aspect: molecular function
Evidence codes: IBA biological aspect of ancestor; IEA electronic annotation

Genes annotated directly (2):
- H6PD (hexose-6-phosphate dehydrogenase (glucose 1-dehydrogenase)): enables, IEA
- PGLS (6-phosphogluconolactonase): enables, IEA; IBA
